Phenotype: chemical compound accumulation: increased (glycogen)
Species: Saccharomyces cerevisiae S288C
Database: Saccharomyces Genome Database phenotype annotations
Parent terms: is a chemical compound accumulation: increased

Genes whose perturbation gives this phenotype (271):
- ACB1: null, homozygous diploid, systematic mutation set PMID:12096123
- ACF4: null, homozygous diploid, systematic mutation set PMID:12096123
- ADA2 (chromatin-binding transcription regulator ADA2): null, homozygous diploid, systematic mutation set PMID:12096123
- ADE1: null, homozygous diploid, systematic mutation set PMID:12096123
- ADE12: null, homozygous diploid, systematic mutation set PMID:12096123
- ADK1 (adenylate kinase ADK1): null, homozygous diploid, systematic mutation set PMID:12096123
- ADO1: null, classical genetics, YPD, similar results when grown on SC medium PMID:12096123; null, homozygous diploid, systematic mutation set PMID:12096123
- AGP1: null, homozygous diploid PMID:16418483
- ANP1: null, homozygous diploid, systematic mutation set PMID:12096123
- ANY1: null, homozygous diploid, systematic mutation set PMID:12096123
- APJ1: null, homozygous diploid, systematic mutation set PMID:12096123
- APL3: null, homozygous diploid, systematic mutation set PMID:12096123
- APL6: null, homozygous diploid, systematic mutation set PMID:12096123
- APM3: null, homozygous diploid, systematic mutation set PMID:12096123
- APS3: null, homozygous diploid, systematic mutation set PMID:12096123
- ARL3 (Arf family GTPase ARL3): null, homozygous diploid, systematic mutation set PMID:12096123
- ARO2: null, homozygous diploid, systematic mutation set PMID:12096123
- ARO4: null, homozygous diploid, systematic mutation set PMID:12096123
- ARP5: null, homozygous diploid, systematic mutation set PMID:12096123
- ARV1: null, homozygous diploid, systematic mutation set PMID:12096123
- ATG15: null, homozygous diploid, systematic mutation set PMID:12096123
- ATG3: null, homozygous diploid, systematic mutation set PMID:12096123
- ATG8: null, homozygous diploid, systematic mutation set PMID:12096123
- BCY1: reduction of function, classical genetics, increased glycogen accumulation when a NuA4-dependent acetylation site is mutated PMID:33253187; unspecified, classical genetics, increased glycogen accumulation when a NuA4-dependent acetylation site is mutated PMID:33253187
- BEM1: null, homozygous diploid, systematic mutation set PMID:12096123
- BFR1: null, homozygous diploid, systematic mutation set PMID:12096123
- BMH1: null, homozygous diploid, systematic mutation set PMID:12096123
- BMT5: null, homozygous diploid, systematic mutation set PMID:12096123
- BRE1: null, homozygous diploid, systematic mutation set PMID:12096123
- BRR1: null, homozygous diploid, systematic mutation set PMID:12096123
- BSC1 (Bsc1p): null, homozygous diploid, systematic mutation set PMID:12096123
- BST1 (Bst1p): null, classical genetics, SC medium, normal glycogen accumulation when grown on YPD medium PMID:12096123; null, homozygous diploid, systematic mutation set PMID:12096123
- BUD20: null, homozygous diploid, systematic mutation set PMID:12096123
- BUD21: null, homozygous diploid, systematic mutation set PMID:12096123
- CAX4: null, homozygous diploid, systematic mutation set PMID:12096123
- CBC2: null, homozygous diploid, systematic mutation set PMID:12096123
- CBF1: null, homozygous diploid, systematic mutation set PMID:12096123
- CBR1 (cytochrome-b5 reductase): null, homozygous diploid, systematic mutation set PMID:12096123
- CCR4: null, homozygous diploid, systematic mutation set PMID:12096123
- CDC25: conditional, classical genetics, stationary phase | permissive temperature (26°C) PMID:2157625
- CDC28: conditional, classical genetics, increased accumulation of the storage carbohydrate, glycogen PMID:27203179
- CSF1: null, homozygous diploid, systematic mutation set PMID:12096123
- CTF18: null, homozygous diploid, systematic mutation set PMID:12096123
- CTF19: null, homozygous diploid, systematic mutation set PMID:12096123
- CTF8: null, homozygous diploid, systematic mutation set PMID:12096123
- CTK1 (cyclin-dependent serine/threonine protein kinase CTK1): null, classical genetics, SC medium, normal glycogen accumulation when grown on YPD medium PMID:12096123; null, homozygous diploid, systematic mutation set PMID:12096123; null, classical genetics, high levels of intracellular glycogen PMID:33198745
- CTP1: null, homozygous diploid, systematic mutation set PMID:12096123
- CTR1: null, homozygous diploid, systematic mutation set PMID:12096123
- CUE1 (Cue1p): null, homozygous diploid, systematic mutation set PMID:12096123
- CYR1 (adenylate cyclase): conditional, classical genetics, stationary phase | permissive temperature (26°C) PMID:2157625
- DBF2: null, classical genetics, SC medium, normal glycogen accumulation when grown on YPD medium PMID:12096123; null, homozygous diploid, systematic mutation set PMID:12096123
- DEF1: null, homozygous diploid, systematic mutation set PMID:12096123
- DGR2: null, classical genetics, SC medium, normal glycogen accumulation when grown on YPD medium PMID:12096123; null, homozygous diploid, systematic mutation set PMID:12096123
- DHH1: null, homozygous diploid, systematic mutation set PMID:12096123
- DLT1: null, homozygous diploid, systematic mutation set PMID:12096123
- DUF1: null, homozygous diploid, systematic mutation set PMID:12096123
- EAF1: null, classical genetics, YPD, similar results when grown on SC medium PMID:12096123; null, homozygous diploid, systematic mutation set PMID:12096123; null, classical genetics, increased glycogen accumulation; Bcy1p-dependent PMID:33253187
- ECM30: null, homozygous diploid, systematic mutation set PMID:12096123
- ENV11: null, homozygous diploid, systematic mutation set PMID:12096123
- ERV14: null, homozygous diploid, systematic mutation set PMID:12096123
- ESA1 (NuA4 histone acetyltransferase complex catalytic subunit ESA1): conditional, classical genetics, semi-permissive temperature (30°C) PMID:33253187
- EST1: null, homozygous diploid, systematic mutation set PMID:12096123
- FAR8: null, homozygous diploid, systematic mutation set PMID:12096123
- FEN2: null, homozygous diploid, systematic mutation set PMID:12096123
- FYV6: null, homozygous diploid, systematic mutation set PMID:12096123
- FYV7: null, homozygous diploid, systematic mutation set PMID:12096123
- GAC1: overexpression, classical genetics PMID:8289829
- GAL7: null, classical genetics, YPGal, two-fold increase in glycogen levels, due to decreased phosphate levels, in this human GALT ortholog PMID:28213126
- GDA1: null, homozygous diploid, systematic mutation set PMID:12096123
- GDB1: null, classical genetics PMID:11094287; null, homozygous diploid, systematic mutation set PMID:12096123
- GID11: null, homozygous diploid, systematic mutation set PMID:12096123
- GIS4: null, classical genetics, YPD PMID:12096123
- GLN3: null, homozygous diploid PMID:16418483
- GND1: null, homozygous diploid, systematic mutation set PMID:12096123
- GPH1: null, classical genetics PMID:2657401; null, homozygous diploid, systematic mutation set PMID:12096123
- GTR1: null, homozygous diploid, systematic mutation set PMID:12096123
- GTR2: null, homozygous diploid, systematic mutation set PMID:12096123
- GUP1: null, homozygous diploid, systematic mutation set PMID:12096123
- HDA1: null, classical genetics, methyl methanesulfonate, drastic increase in the levels of glycogen after MMS treatment PMID:33790287
- HIS6: null, homozygous diploid, systematic mutation set PMID:12096123
- HIS7: null, homozygous diploid, systematic mutation set PMID:12096123
- HNT3: null, homozygous diploid, systematic mutation set PMID:12096123
- HOC1: null, homozygous diploid, systematic mutation set PMID:12096123
- HOS4: null, homozygous diploid, systematic mutation set PMID:12096123
- HTZ1: null, homozygous diploid, systematic mutation set PMID:12096123
- IES6: null, homozygous diploid, systematic mutation set PMID:12096123
- IOC2: null, homozygous diploid, systematic mutation set PMID:12096123
- IPK1: null, classical genetics, SC medium PMID:12096123
- LAS21: null, homozygous diploid, systematic mutation set PMID:12096123
- LIA1: null, homozygous diploid, systematic mutation set PMID:12096123
- LOA1: null, homozygous diploid, systematic mutation set PMID:12096123
- LSM1: null, homozygous diploid, systematic mutation set PMID:12096123
- LSM6: null, homozygous diploid, systematic mutation set PMID:12096123
- LST4: null, homozygous diploid, systematic mutation set PMID:12096123
- LYS12: null, homozygous diploid PMID:16418483
- LYS5 (holo-): null, homozygous diploid, systematic mutation set PMID:12096123
- MAC1: null, homozygous diploid, systematic mutation set PMID:12096123
- MAL31: null, homozygous diploid, systematic mutation set PMID:12096123
- MAY24: null, homozygous diploid, systematic mutation set PMID:12096123
- MBF1: null, homozygous diploid, systematic mutation set PMID:12096123
- MDM31: null, homozygous diploid, systematic mutation set PMID:12096123
- MEH1: null, homozygous diploid, systematic mutation set PMID:12096123
- MEP2 (ammonium permease MEP2): null, homozygous diploid PMID:16418483
- MEP3: null, homozygous diploid PMID:16418483
- MET10: null, homozygous diploid, systematic mutation set PMID:12096123
- MET13: null, homozygous diploid, systematic mutation set PMID:12096123
- MET22: null, homozygous diploid, systematic mutation set PMID:12096123
- MET3: null, homozygous diploid, systematic mutation set PMID:12096123
- MET5: null, homozygous diploid, systematic mutation set PMID:12096123
- MMS22 (Mms22p): null, homozygous diploid, systematic mutation set PMID:12096123
- MNL1: null, classical genetics, YPD, normal glycogen accumulation when grown on SC medium PMID:12096123; null, homozygous diploid, systematic mutation set PMID:12096123
- MNN2: null, homozygous diploid, systematic mutation set PMID:12096123
- MNN9: null, homozygous diploid, systematic mutation set PMID:12096123
- MRP1: null, homozygous diploid, systematic mutation set PMID:12096123
- MRP10: null, homozygous diploid, systematic mutation set PMID:12096123
- MRP20: null, homozygous diploid, systematic mutation set PMID:12096123
- MRPL15: null, homozygous diploid, systematic mutation set PMID:12096123
- MRPL8: null, homozygous diploid, systematic mutation set PMID:12096123
- MRX15: null, homozygous diploid, systematic mutation set PMID:12096123
- MRX7: null, homozygous diploid, systematic mutation set PMID:12096123
- MSB3: null, homozygous diploid, systematic mutation set PMID:12096123
- MTQ2: null, homozygous diploid, systematic mutation set PMID:12096123
- MUB1: null, homozygous diploid, systematic mutation set PMID:12096123
- MUD2 (Mud2p): null, homozygous diploid, systematic mutation set PMID:12096123
- NAB6: null, homozygous diploid, systematic mutation set PMID:12096123
- NAT3: null, homozygous diploid, systematic mutation set PMID:12096123
- NCS6: null, homozygous diploid, systematic mutation set PMID:12096123
- NOP6: null, homozygous diploid, systematic mutation set PMID:12096123
- NOT5 (CCR4-NOT core subunit NOT5): null, homozygous diploid, systematic mutation set PMID:12096123
- NPP1: null, homozygous diploid, systematic mutation set PMID:12096123
- NPR1: null, homozygous diploid, systematic mutation set PMID:12096123
- NSR1: null, homozygous diploid, systematic mutation set PMID:12096123
- NUP170: null, homozygous diploid, systematic mutation set PMID:12096123
- NUP188: null, homozygous diploid, systematic mutation set PMID:12096123
- OLA1: null, homozygous diploid, systematic mutation set PMID:12096123
- OPI3: null, homozygous diploid, systematic mutation set PMID:12096123
- OSH2: null, homozygous diploid, systematic mutation set PMID:12096123
- PAP2: null, homozygous diploid, systematic mutation set PMID:12096123
- PAT1: null, homozygous diploid, systematic mutation set PMID:12096123
- PDE2: null, homozygous diploid, systematic mutation set PMID:12096123
- PER1: null, homozygous diploid, systematic mutation set PMID:12096123
- PFD1: null, homozygous diploid, systematic mutation set PMID:12096123
- PFK1 (6-phosphofructokinase subunit alpha): null, homozygous diploid, systematic mutation set PMID:12096123
- PHO85: reduction of function, classical genetics PMID:8722762
- PHO87: null, homozygous diploid, systematic mutation set PMID:12096123
- PHO89: null, homozygous diploid, systematic mutation set PMID:12096123
- PIB2 (Pib2p): null, homozygous diploid, systematic mutation set PMID:12096123
- PIN4: null, homozygous diploid, systematic mutation set PMID:12096123
- PLC1: null, homozygous diploid, systematic mutation set PMID:12096123; null, classical genetics PMID:18375619
- PMR1: null, homozygous diploid, systematic mutation set PMID:12096123
- POP2: null, homozygous diploid, systematic mutation set PMID:12096123
- PPG1: null, classical genetics, glucose-replete | post-diauxic, significant increase in glycogen accumulation in the catalytically inactive mutant after glucose dep PMID:38452140; null, classical genetics, glucose-replete | post-diauxic, significant 1.25-fold increase in glycogen accumulation in the null mutant relative to wt after gluc PMID:38452140
- PSK2: null, classical genetics, SC medium, normal glycogen accumulation when grown on YPD medium PMID:12096123; null, homozygous diploid, systematic mutation set PMID:12096123
- PSY4: null, homozygous diploid, systematic mutation set PMID:12096123
- PTC6: null, classical genetics, SC medium, normal glycogen accumulation when grown on YPD medium PMID:12096123; null, homozygous diploid, systematic mutation set PMID:12096123
- PXP2: null, homozygous diploid, systematic mutation set PMID:12096123
- PYP1 (putative phosphoric monoester hydrolase): null, homozygous diploid, systematic mutation set PMID:12096123
- RAD52: null, homozygous diploid, systematic mutation set PMID:12096123
- RAS2: null, classical genetics PMID:3889915; null, classical genetics PMID:2157625; null, classical genetics, early stationary, strong accumulation of glycogen in early stationary phase cells PMID:40924759
- RAV2: null, homozygous diploid, systematic mutation set PMID:12096123
- RBK1: null, homozygous diploid, systematic mutation set PMID:12096123
- REG1 (protein phosphatase regulator REG1): null, classical genetics PMID:8649403; null, homozygous diploid, systematic mutation set PMID:12096123
- RGI1 (Rgi1p): null, classical genetics PMID:20567505
- RGI2: null, homozygous diploid, systematic mutation set PMID:12096123; null, classical genetics PMID:20567505
- RHO5: null, classical genetics, early stationary, strong accumulation of glycogen in early stationary phase cells PMID:40924759
- RPE1: null, classical genetics, YPD, similar results when grown on SC medium PMID:12096123; null, homozygous diploid, systematic mutation set PMID:12096123; null, classical genetics, high levels of intracellular glycogen PMID:33198745
- RPS0B: null, homozygous diploid, systematic mutation set PMID:12096123
- RPS10A: null, homozygous diploid, systematic mutation set PMID:12096123
- RPS16A: null, homozygous diploid, systematic mutation set PMID:12096123
- RPS17A: null, homozygous diploid, systematic mutation set PMID:12096123
- RPS1B: null, homozygous diploid, systematic mutation set PMID:12096123
- RPS23B: null, homozygous diploid, systematic mutation set PMID:12096123
- RPS24A: null, homozygous diploid, systematic mutation set PMID:12096123
- RPS24B: null, homozygous diploid, systematic mutation set PMID:12096123
- RPS27B: null, homozygous diploid, systematic mutation set PMID:12096123
- RPS4A: null, homozygous diploid, systematic mutation set PMID:12096123
- RPS7A: null, homozygous diploid, systematic mutation set PMID:12096123
- RPS8A: null, homozygous diploid, systematic mutation set PMID:12096123
- RRT12: null, homozygous diploid, systematic mutation set PMID:12096123
- RSC2: null, homozygous diploid, systematic mutation set PMID:12096123
- RTC1: null, classical genetics, YPD, similar results when grown on SC medium PMID:12096123; null, homozygous diploid, systematic mutation set PMID:12096123
- RTG2: null, homozygous diploid, systematic mutation set PMID:12096123
- RTK1: null, classical genetics, SC medium, normal glycogen accumulation when grown on YPD medium PMID:12096123; null, homozygous diploid, systematic mutation set PMID:12096123
- RTS1: null, classical genetics, YPD, similar results when grown on SC medium PMID:12096123; null, homozygous diploid, systematic mutation set PMID:12096123
- RTT103: null, homozygous diploid, systematic mutation set PMID:12096123
- RUD3 (Rud3p): null, homozygous diploid, systematic mutation set PMID:12096123
- SAM37: null, homozygous diploid, systematic mutation set PMID:12096123
- SCJ1: null, homozygous diploid, systematic mutation set PMID:12096123
- SEC13: conditional, classical genetics, elevated temperature (37°C) PMID:18614533
- SEC22: null, classical genetics, YPD, similar results when grown on SC medium PMID:12096123; null, homozygous diploid, systematic mutation set PMID:12096123
- SEC66: null, homozygous diploid, systematic mutation set PMID:12096123
- SKA1: null, homozygous diploid, systematic mutation set PMID:12096123
- SLM4: null, homozygous diploid, systematic mutation set PMID:12096123
- SLX5: null, classical genetics, significant increase in the accumulation of glycogen on both day 0 and day 7 of aging, assaying the  PMID:39730145
- SLZ1 (Slz1p): null, homozygous diploid, systematic mutation set PMID:12096123
- SNA3: null, homozygous diploid, systematic mutation set PMID:12096123
- SNT309: null, homozygous diploid, systematic mutation set PMID:12096123
- SOD1: null, classical genetics, up-regulation of glycogen production, indicative of metabolic stress PMID:27656112
- SPG5: null, homozygous diploid, systematic mutation set PMID:12096123
- SPS18: null, homozygous diploid, systematic mutation set PMID:12096123
- SRB8: null, homozygous diploid, systematic mutation set PMID:12096123
- SRF1: null, homozygous diploid, systematic mutation set PMID:12096123
- SSA2: null, homozygous diploid, systematic mutation set PMID:12096123
- SSD1: null, homozygous diploid, systematic mutation set PMID:12096123
- SSE1: null, homozygous diploid, systematic mutation set PMID:12096123
- SSK2: null, classical genetics, high levels of intracellular glycogen PMID:33198745
- SSN8: null, homozygous diploid, systematic mutation set PMID:12096123
- STO1 (Sto1p): null, homozygous diploid, systematic mutation set PMID:12096123
- STP1: null, homozygous diploid, systematic mutation set PMID:12096123
- SUM1: null, homozygous diploid, systematic mutation set PMID:12096123
- SWD1: null, classical genetics, SC medium, normal glycogen accumulation when grown on YPD medium PMID:12096123
- SYS1: null, homozygous diploid, systematic mutation set PMID:12096123
- TAF14: null, homozygous diploid, systematic mutation set PMID:12096123
- TAN1: null, homozygous diploid, systematic mutation set PMID:12096123
- TCO89: null, homozygous diploid, systematic mutation set PMID:12096123
- TIF4631: null, homozygous diploid, systematic mutation set PMID:12096123
- TOR1: null, classical genetics, SC medium, normal glycogen accumulation when grown on YPD medium PMID:12096123; null, homozygous diploid, systematic mutation set PMID:12096123
- TPK3: null, classical genetics PMID:19897478
- TPM1: null, homozygous diploid, systematic mutation set PMID:12096123
- TPS1: null, homozygous diploid, systematic mutation set PMID:12096123
- TSR2: null, homozygous diploid, systematic mutation set PMID:12096123
- TUM1 (thiosulfate sulfurtransferase): null, homozygous diploid, systematic mutation set PMID:12096123
- TVS1: null, homozygous diploid, systematic mutation set PMID:12096123
- UBR2: null, homozygous diploid, systematic mutation set PMID:12096123
- UIP4: null, classical genetics, log, slight but significant increase in glycogen reserves in log-phase cells compared to wt, but the diff PMID:41757620
- UTR1 (NADH/NAD(+) kinase): null, homozygous diploid, systematic mutation set PMID:12096123
- VHS1: null, classical genetics, SC medium, normal glycogen accumulation when grown on YPD medium PMID:12096123; null, homozygous diploid, systematic mutation set PMID:12096123
- VHS2: null, homozygous diploid, systematic mutation set PMID:12096123
- VID22: null, homozygous diploid, systematic mutation set PMID:12096123
- VMA1: null, homozygous diploid, systematic mutation set PMID:12096123
- VMA10: null, classical genetics, YPD, normal glycogen accumulation when grown on SC medium PMID:12096123
- VMA13: null, homozygous diploid, systematic mutation set PMID:12096123
- VMA21: null, homozygous diploid, systematic mutation set PMID:12096123
- VMA22: null, homozygous diploid, systematic mutation set PMID:12096123
- VMA3: null, classical genetics, YPD, normal glycogen accumulation when grown on SC medium PMID:12096123; null, homozygous diploid, systematic mutation set PMID:12096123
- VMA4: null, homozygous diploid, systematic mutation set PMID:12096123
- VMA6: null, homozygous diploid, systematic mutation set PMID:12096123
- VOA1: null, homozygous diploid, systematic mutation set PMID:12096123
- VPH1: null, homozygous diploid, systematic mutation set PMID:12096123
- VPH2: null, homozygous diploid, systematic mutation set PMID:12096123
- VPS29: null, homozygous diploid, systematic mutation set PMID:12096123
- WHI3: null, homozygous diploid, systematic mutation set PMID:12096123
- YAF9: null, homozygous diploid, systematic mutation set PMID:12096123
- YAP3: null, homozygous diploid, systematic mutation set PMID:12096123
- YBR027C: null, homozygous diploid, systematic mutation set PMID:12096123
- YCR050C: null, homozygous diploid, systematic mutation set PMID:12096123
- YCR087C-A: null, homozygous diploid, systematic mutation set PMID:12096123
- YCR087W: null, homozygous diploid, systematic mutation set PMID:12096123
- YDR203W: null, homozygous diploid, systematic mutation set PMID:12096123
- YDR290W: null, homozygous diploid, systematic mutation set PMID:12096123
- YDR433W: null, homozygous diploid, systematic mutation set PMID:12096123
- YDR442W: null, homozygous diploid, systematic mutation set PMID:12096123
- YGR039W: null, homozygous diploid, systematic mutation set PMID:12096123
- YGR160W: null, homozygous diploid, systematic mutation set PMID:12096123
- YJL120W: null, homozygous diploid, systematic mutation set PMID:12096123
- YKL033W-A (haloacid dehalogenase superfamily protein): null, homozygous diploid, systematic mutation set PMID:12096123
- YKL053W: null, homozygous diploid, systematic mutation set PMID:12096123
- YLR374C: null, homozygous diploid, systematic mutation set PMID:12096123
- YML009W-B: null, homozygous diploid, systematic mutation set PMID:12096123
- YML094C-A: null, homozygous diploid, systematic mutation set PMID:12096123
- YNL179C: null, homozygous diploid, systematic mutation set PMID:12096123
- YNL203C: null, homozygous diploid, systematic mutation set PMID:12096123
- YNL205C: null, homozygous diploid, systematic mutation set PMID:12096123
- YOL046C: null, homozygous diploid, systematic mutation set PMID:12096123
- YOS9: null, homozygous diploid, systematic mutation set PMID:12096123
- YPL150W: null, classical genetics, YPD, similar results when grown on SC medium PMID:12096123; null, homozygous diploid, systematic mutation set PMID:12096123
- YPL247C: null, classical genetics, SC medium, normal glycogen accumulation when grown on YPD medium PMID:12096123; null, homozygous diploid, systematic mutation set PMID:12096123
- YPR099C: null, homozygous diploid, systematic mutation set PMID:12096123
- YPR123C: null, homozygous diploid, systematic mutation set PMID:12096123
- YPT7: null, homozygous diploid, systematic mutation set PMID:12096123
- ZAP1: null, homozygous diploid, systematic mutation set PMID:12096123
